Drugs and their targets in the Therapeutic Target Database (DSigDB)
Organism: Homo sapiens

hydroxychloroquine: antagonist of TLR7; drug s of TLR7
GS-9620: drug s of TLR7
IMIQUIMOD: agonist of TLR7; drug s of TLR7
Resiquimod: agonist of TLR8, TLR7; drug s of TLR8, TLR7
AGN-PC-00FWIQ: antagonist of TLR8, TLR9, TLR7; multitarget of TLR8, TLR9, TLR7; drug s of TLR8, TLR9, TLR7
Vedolizmab: antagonist of ITGB7, ITGA4; multitarget of ITGB7, ITGA4; drug s of ITGB7, TLR9, ITGA4; agonist of TLR9
Delmitide: inhibitor of TNF; drug s of TNF
SureCN4603503: inhibitor of TNF
PIRFENIDONE: multitarget of TNF; inhibitor of TNF; drug s of TNF
pentoxifylline: drug s of TNF
urapidil: agonist of HTR1A; inhibitor of TNF; drug s of TNF
Nafamostat: drug s of TNF
Ortataxel: inhibitor of TNF; drug s of TNF
CHEMBL441765: inhibitor of TNF; drug s of TNF
Ajulemic acid: antagonist of TNFRSF4; drug s of TNFRSF4, TNF; inhibitor of TNF
Lenalidomide: inhibitor of TNF; drug s of TNF
SureCN442638: inhibitor of TNF; drug s of TNF
thalidomide: inhibitor of TNF; drug s of TNF
celastrol: suppressor of TNF, IL1B; drug s of TNF, IL1B
Conatumumab: agonist of TNFRSF10B, CNR1; drug s of TNFRSF10B, CNR1
Immusine: agonist of TNFRSF10B, TLR7; drug s of TNFRSF10B, TLR7
1,4-DIOXANE: inhibitor of TNFSF13B
Dihydroxyaluminium: drug s of TNNC1; stimulator of TNNC1
LEVOSIMENDAN: drug s of TNNC1; stimulator of TNNC1
Belotecan hydrochloride: inhibitor of TOP1
CHEMBL493342: inhibitor of TOP1
7-AMINO-4-HYDROXY-2-NAPHTHALENESULFONIC ACID: ligand of TOP1
NSC314622: inhibitor of TOP1
CHEMBL1097724: inhibitor of TOP1
Quinizarin: ligand of TOP1
Rubitecan: inducer of TOP1
KT 6528: inducer of TOP1
Nepadutant: antagonist of TACR2; drug s of TACR2; ligand of TOP1
2,3-Dimethoxybenzo[i]phenanthridines: activator of TOP1
KT 6006: inducer of TOP1
topotecan: inhibitor of TOP1; drug s of TOP1
AGN-PC-07ZVOW: inhibitor of TOP1
beta-Lapachone: inhibitor of TOP1; drug s of TOP1
7-Ethyl-10-hydroxycamptothecin: inhibitor of TOP1
TOPOTECAN HYDROCHLORIDE: inhibitor of TOP1; drug s of TOP1
